PC4 and SFRS1-interacting protein (PSIP1)
Therapeutic Target Database, patented-recorded target

Gene: PSIP1
Synonyms: Transcriptional coactivator p75/p52; PSIP2; Lens epithelium-derived growth factor; LEDGF; Dense fine speckles 70 kDa protein; DFS70; DFS 70; CLL-associated antigen KW-7
Function: Transcriptional coactivator involved in neuroepithelial stem cell differentiation and neurogenesis. Involved in particular in lens epithelial cell gene regulation and stress responses. May play an important role in lens epithelial to fiber cell terminal differentiation. May play a protective role during stress-induced apoptosis. Isoform 2 is a more general and stronger transcriptional coactivator. Isoform 2 may also act as an adapter to coordinate pre-mRNA splicing. Cellular cofactor for lentiviral integration.

Drugs by highest clinical status
Patented: US9132129, Cpd023 (inhibitor); US9132129, Cpd002 (inhibitor); US9132129, Cpd047 (inhibitor)
